C-C chemokine binding
Macaca mulatta, Gene Ontology annotations

Binding to a C-C chemokine; C-C chemokines do not have an amino acid between the first two cysteines of the characteristic four-cysteine motif.

Identifier: GO:0019957
Parent terms: is a chemokine binding
Child terms with annotated genes: chemokine (C-C motif) ligand 2 binding (1); chemokine (C-C motif) ligand 12 binding (1); chemokine (C-C motif) ligand 7 binding (2); chemokine (C-C motif) ligand 19 binding (1); chemokine (C-C motif) ligand 21 binding (1); chemokine (C-C motif) ligand 5 binding (2)
Aspect: molecular function
Evidence codes: IBA biological aspect of ancestor; IEA electronic annotation

Genes annotated directly (4):
- CCR3 (C-C motif chemokine receptor 3): enables, IBA; IEA
- CCR6 (C-C motif chemokine receptor 6): enables, IBA; IEA
- CXCR4 (C-X-C motif chemokine receptor 4): enables, IEA; IBA
- ACKR2 (atypical chemokine receptor 2): enables, IBA; IEA

Genes annotated directly: enables, IEA (5):
ZFP36, ACKR5, ACKR1, CCR5, CCR1

Genes annotated directly: enables, IBA (15):
CXCR3, ACKR3, CXCR5, CCR8, CXCR6, CXCR1, CX3CR1, XCR1, CCR9, ACKR4, CCRL2, CXCR2, CCR4, CCR2, CCR10

Further genes annotated to more specific terms (1):
CCR7
